Set: protein homodimerization activity
Species: Homo sapiens
Database: Harmonizome dataset GO Molecular Function Annotations 2023
Description: Interacting selectively and non-covalently with an identical protein to form a homodimer. (Gene Ontology, GO_0042803)
Link: http://amigo.geneontology.org/amigo/term/GO:0042803
Set type: molecular function
Association: gene-molecular function associations from curated gene annotations
Measurement: association by literature curation

Genes (663):
AADAT, ABCB10, ABCB7, ABCB9, ABCD1, ABCD2, ABCD3, ABCG1, ABCG2, ABCG4, ACHE, ACOD1, ACOT7, ACOX1, ACOX2, ACP3, ACSL6, ACTN1, ACTN4, ACVR1, ADAM10, ADCY8, ADD1, ADD2, ADIPOQ,
ADRA2A, ADRA2C, ADRB2, ADRB3, AGXT, AHR, AIMP1, AKT1, ALDH1A3, ALDH3A2, ALS2, AMBP, AMHR2, ANG, ANO1, AOC1, AOX1, APLP2, APOA1, APOA2, APOA4, APOE, APPL1, ARNT, ASMT,
ATF3, ATG7, ATIC, ATP2A1, AXIN1, B2M, BAK1, BANF1, BARD1, BAX, BCL2, BCL2A1, BCL2L1, BCL2L10, BCL2L2, BHLHE40, BHLHE41, BLM, BLOC1S6, BLTP3B, BMPR1A, BNIP3, BNIP3L, BOK, BST2,
C16orf89, CACYBP, CADM1, CADM3, CALCOCO2, CAMK2A, CAMK2B, CAMK2D, CAMK2G, CANT1, CARD8, CARD9, CARNMT1, CASQ2, CASR, CAT, CAV2, CBS, CBY1, CCDC66, CCDC88A, CCL5, CD247, CD4, CDA,
CDADC1, CDSN, CEACAM1, CEACAM5, CEBPA, CEBPB, CEL, CENPF, CEP131, CEP43, CEP57, CER1, CGAS, CHEK2, CHKA, CHMP1A, CHMP4A, CHMP4C, CHRNA7, CHUK, CIB2, CIDEA, CIP2A, CISD1, CISD2,
CITED1, CLCN1, CLEC2A, CLN6, CLTRN, CNOT9, COL2A1, COL9A1, COL9A2, COL9A3, COMMD1, COQ9, CORO1A, CPOX, CPQ, CR2, CREB3L3, CRPPA, CRYAB, CRYL1, CRYM, CSF1, CSF1R, CST7, CUBN,
CYP2R1, DAB2IP, DAPK3, DARS2, DCK, DCLRE1B, DDIT3, DDR2, DEFA3, DEFA4, DEFA5, DEFA6, DGAT2, DGCR8, DGKD, DNAAF19, DNM1L, DNTTIP1, DPP4, DPY30, DPYD, DROSHA, DSCAML1, DUSP29, ECE1,
ECT2, EEA1, EFEMP2, EIF2AK2, ELAVL1, ENDOG, ENO1, ENPP1, EPHX2, EPRS1, ERBB4, ERCC5, ERN1, EXD1, EXD2, EXT1, EXT2, F11R, FBLN5, FBXO4, FCER1G, FECH, FGFR1, FGFR2, FICD,
FLNA, FLRT3, FLT4, FMR1, FOXP2, FOXP3, FXR1, FXR2, FYN, FZD4, FZD9, G6PD, GADD45A, GALE, GALM, GBP1, GBP2, GBP3, GBP4, GBP5, GCA, GCH1, GDF15, GDNF, GEN1,
GGCT, GHR, GIMAP7, GLA, GLB1, GLCE, GLDC, GLIPR2, GLUD1, GNPTG, GOLGA5, GPRASP3, GREM1, GRHL1, GRHPR, GRM6, GSS, GSTA4, GSTM1, GSTM2, GSTM3, GSTM4, GSTZ1, GTF2A2, GUCY2D,
GYG1, GZMA, HAND2, HARS1, HES1, HHEX, HIF1AN, HIP1, HIP1R, HLA-G, HM13, HMGCS1, HMOX1, HNF4A, HNRNPC, HOGA1, HOOK1, HPD, HPGDS, HPS4, HSD11B1, HSD17B1, HSD17B4, HSP90AA1, HSP90AB1,
HSPB1, HSPB6, HSPB8, IDE, IDH1, IKBKB, IKBKG, IKZF3, IL17D, IL17F, IL6R, IMPA1, IMPA2, INHBB, IRAK1, IRAK2, IRAK3, IRF3, ISCU, IZUMO1, IZUMO3, JAML, JCHAIN, JUP, KARS1,
KCNH2, KCNN2, KIF20B, KIT, KLHL7, KLRF2, KMT2A, KNSTRN, KYAT1, KYNU, LCP1, LCT, LDB1, LHPP, LILRB1, LILRB2, LOC100130520, LRP6, LRRFIP1, LRRK2, LYRM4, MAD2L1, MAP3K10, MAP3K11, MAP3K12,
MAP3K13, MAP3K21, MAP3K5, MAP3K9, MAPK4, MASP1, MCL1, MFF, MFSD1, MGAT2, MGAT4A, MGLL, MID1, MID2, MIGA1, MIGA2, MIXL1, MKLN1, MLX, MLXIPL, MMAA, MMACHC, MME, MMUT, MORC2,
MSH2, MSH3, MSH6, MTCL1, MTHFD1L, MTMR1, MTPAP, MTUS2, MUC13, MVD, MYH9, MYO9B, MYOD1, MYOM1, MYOM3, MZF1, NAA60, NAALADL1, NACC2, NADK2, NAGA, NDP, NECTIN1, NECTIN3, NEUROG1,
NFE2L1, NFE4, NFS1, NLGN4X, NLRC4, NOD1, NOG, NOS2, NPC1L1, NPM1, NPR3, NQO2, NR0B1, NR0B2, NR2F2, NR4A3, NR6A1, NRBP1, NTRK1, NTRK2, NUDT16, NUDT16L1, NUDT21, NUDT5, OCRL,
ODC1, OXA1L, PADI2, PAFAH1B2, PAFAH1B3, PANK1, PANK3, PAPSS1, PARK7, PARP1, PAXX, PDCD10, PDCD6, PDCD6IP, PDE2A, PDGFA, PDGFB, PDGFC, PDGFRA, PDK2, PDLIM4, PDXK, PECAM1, PEX11A, PEX11B,
PEX7, PGRMC1, PHB2, PHETA1, PHETA2, PIP4K2A, PIP4K2B, PKD2, PLD6, PLEK, PLN, PML, PNPO, PON1, PON3, POU3F3, PPCS, PRDM9, PRKRA, PRMT2, PRMT8, PRPS1, PRPS1L1, PRPS2, PRTFDC1,
PSAP, PSG1, PSMD7, PSMF1, PSPH, PTH1R, PTPA, PTPRO, PTPRT, PYCARD, QTRT1, QTRT2, RAB11FIP2, RAB11FIP3, RAB11FIP4, RABEP1, RABL3, RACK1, RAG1, RAP1GAP, RASIP1, RBM11, RBM44, RBPMS, RBPMS2,
RCHY1, RDH5, RELA, RFPL1, RFPL2, RFPL3, RFPL4A, RFPL4AL1, RIPK1, RIPK2, RNF40, RNF8, RPE, RRAGA, S100A1, S100A10, S100A11, S100A13, S100A16, S100A5, S100A6, S100B, S100P, S100Z, SARS1,
SCARB2, SDCBP2, SDIM1, SDS, SEPTIN12, SERPINF2, SETMAR, SFPQ, SH3GLB1, SHMT1, SHMT2, SIRT6, SLC11A1, SLC26A5, SLC30A8, SLC39A13, SLC4A1, SLC51A, SLC5A5, SLC8B1, SLIT2, SMAD3, SMAD4, SMCHD1, SMIM1,
SNF8, SNX1, SNX2, SNX6, SNX9, SOHLH1, SOHLH2, SORD, SOX6, SPPL2A, SPPL2B, SPPL2C, SPPL3, SRF, SRGAP2C, SRGAP3, SRM, SRR, SSBP1, ST3GAL2, ST6GAL1, STARD3, STARD3NL, STAT1, STAT3,
STAT5B, STC2, STING1, STK10, STK25, STK26, STK4, STUB1, SUPV3L1, SYNDIG1, SYNE1, SYT6, TADA2A, TAP1, TARBP2, TARS2, TBC1D22A, TBX1, TBX18, TCF3, TDG, TENM1, TENM2, TENM3, TENM4,
TERF1, TERF2, TERT, TESC, TFAP2B, TFAP4, TFRC, TGFB2, THAP1, THBS1, TIMM10, TIMM9, TLR9, TMEM192, TMEM266, TNNC1, TOP2A, TOX3, TP53I3, TPD52, TPD52L1, TPI1, TPM1, TPM2, TPM4,
TPPP, TPR, TPST1, TPST2, TREX2, TRIM21, TRIM22, TRIM34, TRIM37, TRIM38, TRIM5, TRIM58, TRIM6, TRIM68, TRIM8, TRIM9, TRNT1, TRPC6, TSC2, TSG101, TXN, TXNRD2, TYMP, TYR, TYROBP,
TYRP1, TYW5, UBA5, UCP2, UGT1A10, UGT1A4, UGT1A6, UGT1A7, UGT1A8, UGT1A9, UPB1, USF1, USF2, UXS1, VAPB, VEGFA, VIL1, VPS25, VPS4B, WARS1, WDR54, WRN, XCL1, XPA, XPNPEP1,
XPNPEP3, YARS2, ZBTB1, ZBTB16, ZBTB38, ZBTB4, ZBTB7B, ZDHHC2, ZDHHC3, ZHX2, ZHX3, ZNF174, ZNF318
